Disease: Progressive Familial Intrahepatic Cholestasis 6
Species: Rattus norvegicus
Database: Rat Genome Database disease ontology annotations
Description: An autosomal recessive disorder characterized by elevated liver transaminases, cholestasis, and congenital diarrhea. Caused by homozygous mutation in the SLC51A gene on chromosome 3q29. (OMIM)
Identifier: DOID:9002471
Synonyms: PFIC6; SLC51A-RELATED DISORDER
Parent terms: is a progressive familial intrahepatic cholestasis
Evidence codes: ISO sequence orthology

Genes annotated directly (1):
- Slc51a (solute carrier family 51 member A): ISO from OMIM; ISO from ClinVar PMID:25741868
